Organism: Rattus norvegicus
Source: Alliance of Genome Resources disease annotations
Evidence codes: IEA electronic annotation

Associated genes (1):
- Tp63 (tumor protein p63): implicated via orthology, IEA based on Trp63 (Mmu)

Disease: bladder exstrophy
A bladder exstrophy-epispadias-cloacal exstrophy complex that is characterized by an evaginated bladder plate, epispadias and an anterior defect of the pelvis, pelvic floor and abdominal wall. The rear portion of the bladder wall (posterior vesical wall) turns outward (exstrophy) through an opening in the abdominal wall and urine is excreted through this opening.
Identifier: DOID:0080174
Synonyms: bladder extrophies; bladder extrophy; exstrophy of bladder; exstrophy of the bladder; urinary bladder exstrophy
Parent terms: is a bladder exstrophy-epispadias-cloacal exstrophy complex; is a bladder disease
